detection of temperature stimulus
Rattus norvegicus, Gene Ontology annotations

The series of events in which a temperature stimulus (hot or cold) is received and converted into a molecular signal.

Identifier: GO:0016048
Synonyms: detection of temperature; detection of thermal stimulus
Parent terms: is a response to temperature stimulus; is a detection of external stimulus; is a detection of abiotic stimulus
Child terms with annotated genes: detection of temperature stimulus involved in sensory perception (32)
Aspect: biological process
Evidence codes: IMP mutant phenotype; ISO sequence orthology

Genes annotated directly (3):
- Ano3 (anoctamin 3): involved in, IMP PMID:23872594
- Drgx (dorsal root ganglia homeobox): acts upstream of or within, ISO
- Ngfr (nerve growth factor receptor): acts upstream of or within, ISO

Further genes annotated to more specific terms (32):
- Adora1 (adenosine A1 receptor)
- Ano1 (anoctamin 1)
- Arrb2 (arrestin, beta 2)
- Asic3 (acid sensing ion channel subunit 3)
- Calca (calcitonin-related polypeptide alpha)
- Cartpt (CART prepropeptide)
- Comt (catechol-O-methyltransferase)
- Cxcl12 (C-X-C motif chemokine ligand 12)
- Cxcr4 (C-X-C motif chemokine receptor 4)
- Disc1 (DISC1 scaffold protein)
- Ephb1 (Eph receptor B1)
- Grik2 (glutamate ionotropic receptor kainate type subunit 2)
- Htr2a (5-hydroxytryptamine receptor 2A)
- Lxn (latexin)
- Mmp24 (matrix metallopeptidase 24)
- Nr2f6 (nuclear receptor subfamily 2, group F, member 6)
- Nrg1 (neuregulin 1)
- Ntrk1 (neurotrophic receptor tyrosine kinase 1)
- Ntsr1 (neurotensin receptor 1)
- Opn4 (opsin 4)
- Pawr (pro-apoptotic WT1 regulator)
- Prdm12 (PR/SET domain 12)
- Rho (rhodopsin)
- Scn10a (sodium voltage-gated channel alpha subunit 10)
- Scn11a (sodium voltage-gated channel alpha subunit 11)
- Scn9a (sodium voltage-gated channel alpha subunit 9)
- Scrn3 (secernin 3)
- Tac1 (tachykinin, precursor 1)
- Tac4 (tachykinin precursor 4)
- Tlr4 (toll-like receptor 4)
- Trpv1 (transient receptor potential cation channel, subfamily V, member 1)
- Wdr47 (WD repeat domain 47)
